Organism: Homo sapiens
Source: Harmonizome dataset HMDB Metabolites of Enzymes
Set type: metabolite
Association: protein-metabolite associations by manual literature curation
Measurement: association by literature curation

Genes (34):
CPT1A, MOGAT2, PNLIPRP2, LIPA, MGLL, PNLIP, LIPE, PNLIPRP1, APOB, APOA1, LIPC, CD36, APOA5, DGAT2, P4HB, CPT2, APOE, MOGAT3, LIPG, SLC27A1, MTTP, CES1, PNPLA3, DGAT1, APOA4,
APOC3, CPT1B, CETP, PNPLA4, LIPF, MOGAT1, PLB1, LPL, CEL

Gene list: TG(20:4(5Z,8Z,11Z,14Z)/20:4(8Z,11Z,14Z,17Z)/22:6(4Z,7Z,10Z,13Z,16Z,19Z))
Link: http://www.hmdb.ca/metabolites/HMDB54296
